Compound: PD085185
Species: Homo sapiens
Database: Probes & Drugs

Targets (4):
- CYP2C19 (cytochrome P450 family 2 subfamily C member 19): biochemical pActivity 4.8
- CYP2C9 (cytochrome P450 family 2 subfamily C member 9): biochemical pActivity 5.08
- CYP2D6 (cytochrome P450 family 2 subfamily D member 6 (gene/pseudogene)): biochemical pActivity 4.64
- MAPK14 (mitogen-activated protein kinase 14): biochemical pActivity 9.0
